Organism: Homo sapiens
Source: Enrichr library Enrichr Users Contributed Lists 2020
Set type: gene lists contributed by users
Resource: https://maayanlab.cloud/Enrichr

Genes (50):
- ADAMTS1 (ADAM metallopeptidase with thrombospondin type 1 motif 1)
- AKAP12 (A-kinase anchoring protein 12)
- ANTXR2 (ANTXR cell adhesion molecule 2)
- ANXA5 (annexin A5)
- CALD1 (caldesmon 1)
- CAVIN3 (caveolae associated protein 3)
- CDH6 (cadherin 6)
- CRYAB (crystallin alpha B)
- CXCL14 (C-X-C motif chemokine ligand 14)
- FERMT1 (FERM domain containing kindlin 1)
- FGFBP1 (fibroblast growth factor binding protein 1)
- FST (follistatin)
- GJB2 (gap junction protein beta 2)
- GJB3 (gap junction protein beta 3)
- GJB5 (gap junction protein beta 5)
- GNA15 (G protein subunit alpha 15)
- HMGA2 (high mobility group AT-hook 2)
- ITGA2 (integrin subunit alpha 2)
- ITGA6 (integrin subunit alpha 6)
- ITGB1BP1 (integrin subunit beta 1 binding protein 1)
- KRT14 (keratin 14)
- LAMA3 (laminin subunit alpha 3)
- LAMC2 (laminin subunit gamma 2)
- LGALS7 (galectin 7)
- LGALS7B (galectin 7B)
- MDFI (MyoD family inhibitor)
- MMP9 (matrix metallopeptidase 9)
- MTHFD2 (methylenetetrahydrofolate dehydrogenase (NADP+ dependent) 2, methenyltetrahydrofolate cyclohydrolase)
- NET1 (neuroepithelial cell transforming 1)
- NRG1 (neuregulin 1)
- NT5E (5'-nucleotidase ecto)
- ODC1 (ornithine decarboxylase 1)
- PDPN (podoplanin)
- PHLDA2 (pleckstrin homology like domain family A member 2)
- PIM1 (Pim-1 proto-oncogene, serine/threonine kinase)
- PLEK2 (pleckstrin 2)
- RPS26 (ribosomal protein S26)
- RPS26P11 (ribosomal protein S26 pseudogene 11)
- RTTN (rotatin)
- SACK1A (scaffolding CK1 anchoring protein A)
- SERPINB2 (serpin family B member 2)
- SERPINE2 (serpin family E member 2)
- SLC7A5 (solute carrier family 7 member 5)
- SREK1IP1 (SREK1 interacting protein 1)
- TGFBI (transforming growth factor beta induced)
- TRIB3 (tribbles pseudokinase 3)
- TUBA4A (tubulin alpha 4a)
- TUBB6 (tubulin beta 6 class V)
- UNC5B (unc-5 netrin receptor B)
- UPP1 (uridine phosphorylase 1)

Gene list: Basal 2 control Vs COPD
